Organism: Homo sapiens
Source: ChEA3 tissue library, other lower GI
Content: genes co-expressed with the factor in samples of this tissue

Co-expressed genes (300):
MIB1, HECTD2, ZNF354C, PTAR1, ATF2, TMEM106B, SMARCAD1, FRS2, UBE3A, PYGO1, ZNF510, PCNX4, HLTF, NEDD1, ZBTB41, CPSF6, TNPO1, OSBPL8, QSER1, CASD1, G2E3, RBM26, TRIM33, PRKD3, ZFP1,
XPO4, MATR3, EPM2AIP1, SAMTOR, SP3, HAUS6, POT1, HCFC2, TOP2B, ZNF644, CCDC14, DZIP3, XPO1, SMARCA5, PPIP5K2, GNPDA2, CEP85L, INPP5F, MAP3K7, FKTN, KATNAL1, SMAD4, AKAP11, ZBTB44, CHML,
LTN1, GPR180, ZNF12, ZMYM2, BCLAF1, MANEA, CLOCK, ZYG11B, MARCHF7, ALG10B, MEX3C, ZNF260, ZBTB33, ACAP2, TASOR, WDR36, ZNF300, QKI, ZNF148, PTPN4, TRIM23, LATS1, ZNF17, G3BP1, ZNF678,
CEP120, NHLRC2, RBBP9, SPRED1, SNX13, LRP6, CRYZP1, NLGN1, RB1, ZNF441, ATRX, ZDHHC17, GABPA, EFCAB7, SENP6, PTBP2, CDC27, RLIM, EPC2, ZNF624, ZNF184, MAP4K5, EIF2AK2, ZFR, ZNF286A,
ZNF780B, MTX3, RCBTB2, TAS2R14, RBM27, RBAK, MAPK8, IPO11, BRAF, ATF7IP, ETAA1, KLF12, NUP58, ARL5B, EXOC5, ERGIC2, KLHL7, ZBTB11, RPRD1A, PDS5A, WDR41, MED13, ZNF84, ZMYM1, ZNF709,
OXR1, PABPC4L, OR11A1, TENT2, ZNF594, NCBP1, TRPC1, TMED8, TMEM168, DIS3, TIA1, CHIC1, TMTC3, LEMD3, RC3H1, LNPK, ZNF518B, UBA6, AFF4, HACE1, ZKSCAN8, SUV39H2, RNF138, CACNA2D1, PHC3,
ZFP28, MED23, TIGD7, RASA1, ELMOD2, MON2, ZNF24, PUS7L, ADAM22, SLC25A40, GMPS, ZNF638, MRPS30, DCAF16, SOS1, ZNF627, ATP7A, ASF1A, ATP11C, MFAP3, CAND1, AEBP2, RP11-210N13.1, INTS6L, LIN54,
FAM13B, ZNF484, ZNF146, USP37, TNKS, ZNF254, IMPACT, POLR2M, ST6GALNAC3, ABCE1, LNPEP, FUBP1, ZNF25, SCFD1, PJA2, AQR, ZNF736, KLHL9, CCDC88A, HS2ST1, C18orf54, PIK3C2A, BRWD3, TOPBP1, FBXO11,
CAPN7, TMEM184C, CDH12P2, CAMSAP2, LANCL1, FBXO30, ZNF81, NUDT21, RMP64, TNKS2, BMI1, INTS8, TWSG1, TAF2, ZNF112, DCUN1D1, GTF3C4, ZNF207, TOGARAM1, MINDY3, FAM171B, BPNT2, CCNJ, ABCA11P, GOPC,
ATAD1, CGGBP1, DNA2, LZTFL1, CHD1, DCLRE1A, SMARCA1, PLEKHA8, NEMP1, SP4, RBPJ, STAG2, DNAJB14, SPIN1, HNRNPLL, SMC6, DESI2, ZNF117, FIGNL1, DCUN1D4, RYK, NUP54, MSL2, SLC22A15, TRUB1,
FANCM, MKLN1, SKIC3, MBTD1, ZNF770, YTHDC2, ZC3H11A, ZNF107, RNF139, FBXO3, SLC25A36, ZFYVE16, RAB11FIP2, SPAST, RBM12B, SLC39A10, PIAS2, CEP170, PCDH15, TRAPPC13, INTS2, SMIM13, GEN1, TTC3, CENPI,
PRKCI, SLC36A4, PTPRG, AP000866.1, GUF1, ZNF92, CHM, CUL4B, DCP2, ZNF711, KANSL1L, LRRC40, ICE2, SLC30A6, DMTF1, BRWD1, NAP1L3, TAS2R31, RIF1, PPP6R3, BMPR2, ZMYND11, RNF38, TBCEL, BTBD1

Transcription factor: SMAD5 (SMAD family member 5)
